GO term: intracellular copper ion homeostasis
Species: Arabidopsis thaliana
Database: Gene Ontology annotations
Description: A homeostatic process involved in the maintenance of a steady state level of copper ions within a cell.
Identifier: GO:0006878
Synonyms: cellular copper ion homeostasis
Parent terms: is a intracellular monoatomic cation homeostasis; is a copper ion homeostasis
Aspect: biological process
Evidence codes: IDA direct assay; IEA electronic annotation; IMP mutant phenotype; ISS sequence or structural similarity; TAS traceable author statement

Genes annotated directly (7):
- MT3 (metallothionein 3): acts upstream of or within, ISS PMID:9112777 | involved in, IEA
- HMA1 (heavy metal atpase 1): acts upstream of or within, IMP PMID:16282320
- TMN7 (transmembrane nine 7): acts upstream of or within, IDA PMID:20681974 | involved in, IMP PMID:20681974
- CCH (copper chaperone): acts upstream of or within, IMP PMID:9701579; TAS PMID:9701579
- SPL7 (squamosa promoter binding protein-like 7): involved in, IMP PMID:29635212
- CCS (copper chaperone for SOD1): acts upstream of or within, TAS PMID:15848163
- MT2A (metallothionein 2A): acts upstream of or within, ISS PMID:7612924
